Vacuolated lymphocytes
Homo sapiens, Human Phenotype Ontology gene annotations

The presence of clear, sharply defined vacuoles in the lymphocyte cytoplasm.

Identifier: HP:0001922
Synonyms: Enlarged lysosomal vacuoles in lymphocytes; Vacuolated blood lymphocytes
Parent terms: is a Abnormal lymphocyte morphology

Genes with this phenotype in their diseases (9):
- AGA (aspartylglucosaminidase): aspartylglucosaminuria (OMIM:208400)
- CLN3 (CLN3 lysosomal/endosomal transmembrane protein, battenin): neuronal ceroid lipofuscinosis 3 (OMIM:204200, 1/1)
- FUCA1 (alpha-L-fucosidase 1): fucosidosis (OMIM:230000)
- GLB1 (galactosidase beta 1): GM1 gangliosidosis type 1 (OMIM:230500)
- LYST (lysosomal trafficking regulator): Chédiak-Higashi syndrome (ORPHA:167, very frequent)
- MAN2B1 (mannosidase alpha class 2B member 1): alpha-mannosidosis (OMIM:248500)
- NEU1 (neuraminidase 1): sialidosis type 2 (OMIM:256550)
- PNPLA2 (patatin like domain 2, triacylglycerol lipase): Primary triglyceride deposit cardiomyovasculopathy (ORPHA:565612, very frequent)
- SLC17A5 (solute carrier family 17 member 5): Salla disease (OMIM:604369); free sialic acid storage disease, infantile form (OMIM:269920)

Genes in whose patients this phenotype was looked for and not seen (2):
- CLN5 (CLN5 lysosomal BMP synthase): neuronal ceroid lipofuscinosis 5 (OMIM:256731, 0/2)
- PPT1 (palmitoyl-protein thioesterase 1): neuronal ceroid lipofuscinosis 1 (OMIM:256730, 0/12)
